# Lymphocyte cells, Colon

Organism: Mus musculus
Source: singleCellBase
Tissue: Colon

Markers, PMID 32367039 (1):
NA

Markers, PMID 32367039 (1):
- NA

Markers, PMID 32367039 (1):
- NA

Markers, PMID 32367039 (1):
- NA

Markers, PMID 32367039 (1):
- NA

Subtypes: Innate lymphoid cells (ILCs)
Papers: Transdifferentiation of tumor infiltrating innate lymphoid cells during progression of colorectal cancer
